regulation of AV node cell action potential
Macaca mulatta, Gene Ontology annotations

Any process that modulates the frequency, rate or extent of action potential creation, propagation or termination in an atrioventricular node myocyte. This typically occurs via modulation of the activity or expression of voltage-gated ion channels.

Identifier: GO:0098904
Synonyms: regulation of atrioventricular node cardiac muscle cell action potential; regulation of AV node cardiac muscle cell action potential
Parent terms: is a regulation of cell communication; is a regulation of cardiac muscle cell action potential
Regulates: regulates AV node cell action potential
Aspect: biological process
Evidence codes: IEA electronic annotation

Genes annotated directly (2):
- GJA5 (gap junction protein alpha 5): involved in, IEA
- RYR2 (ryanodine receptor 2): involved in, IEA
